Organism: Homo sapiens
Source: SMPDB, Enrichment Map gene sets

Genes (47):
ABCC8, ABCC9, ADRB1, ALG10B, ATP1A1, ATP1A2, ATP1A3, ATP1A4, ATP1B1, ATP1B2, ATP1B3, ATP1B4, ATP2A2, CACNA1C, CACNA1G, CACNA1H, CACNA2D2, CACNB1, CHRM2, DLG1, FXYD2, HCN4, KCNA5, KCND3, KCNE1,
KCNE2, KCNH2, KCNIP2, KCNJ11, KCNJ2, KCNJ3, KCNJ4, KCNJ5, KCNJ8, KCNK1, KCNQ1, PLN, PRKACA, PRKAR1A, RYR2, SCN5A, SLC8A1, SNTA1, SNTB1, SNTB2, TPM1, TPM2

Pathway: Sotalol Action Pathway
Identifier: SMP0000660
